methylenetetrahydrofolate reductase (NADPH) activity
Sus scrofa, Gene Ontology annotations

Catalysis of the reaction: (6S)-5-methyl-5,6,7,8-tetrahydrofolate + NADP+ = (6R)-5,10-methylene-5,6,7,8-tetrahydrofolate + NADPH + H+.

Identifier: GO:0106313
Parent terms: is a methylenetetrahydrofolate reductase [NAD(P)H] activity
Aspect: molecular function
Evidence codes: IEA electronic annotation

Genes annotated directly (1):
- MTHFR (methylenetetrahydrofolate reductase): enables, IEA
